# liver cancer

Organism: Homo sapiens
Source: Harmonizome dataset DISEASES Experimental Gene-Disease Association Evidence Scores
Set type: disease
Association: gene-disease associations by integrating evidence from experimental studies
Measurement: genetic association by data aggregation from genome-wide association and other genetic association studies

A gastrointestinal system cancer that is located_in the liver. (Human Disease Ontology, DOID_3571)

Genes (8):
- HLA-DQA1 (major histocompatibility complex, class II, DQ alpha 1)
- KIF1B (kinesin family member 1B)
- MICA (MHC class I polypeptide-related sequence A)
- GRIK1 (glutamate ionotropic receptor kainate type subunit 1)
- HLA-DQA2 (major histocompatibility complex, class II, DQ alpha 2)
- GLB1 (galactosidase beta 1)
- CFB (complement factor B)
- EFCAB11 (EF-hand calcium binding domain 11)
